Organism: Homo sapiens
Source: miEAA, NPInter mature

microRNAs (11):
- hsa-miR-130a-3p
- hsa-miR-199a-5p
- hsa-miR-199b-5p
- hsa-miR-23a-3p
- hsa-miR-23b-3p
- hsa-miR-23c
- hsa-miR-3129-5p
- hsa-miR-370-3p
- hsa-miR-520d-5p
- hsa-miR-520f-3p
- hsa-miR-670-5p

microRNA set: NONHSAG041542
